Disease: Ectodermal dysplasia with oligodontia-hand and foot malformation-hypoplastic nipples
Species: Homo sapiens
Database: Orphanet rare diseases and associated genes
Identifier: ORPHA:708043
Parent terms: is a Ectrodactyly with and without other manifestations; is a Ectodermal dysplasia syndrome

Associated genes (1):
- LEF1 (lymphoid enhancer binding factor 1): disease-causing germline mutation(s), PMID:32022899 PMID:35583550
